Organism: Homo sapiens
Source: miEAA, GO Annotations indirect mature

microRNAs (254):
hsa-let-7a-3p, hsa-let-7a-5p, hsa-let-7b-3p, hsa-let-7b-5p, hsa-let-7c-5p, hsa-let-7d-5p, hsa-let-7e-5p, hsa-let-7f-1-3p, hsa-let-7f-2-3p, hsa-let-7f-5p, hsa-let-7g-5p, hsa-let-7i-5p, hsa-miR-103a-3p, hsa-miR-106a-3p, hsa-miR-106a-5p, hsa-miR-106b-5p, hsa-miR-107, hsa-miR-1185-1-3p, hsa-miR-1185-2-3p, hsa-miR-1208, hsa-miR-1227-3p, hsa-miR-122b-5p, hsa-miR-124-3p, hsa-miR-1247-3p, hsa-miR-1251-3p,
hsa-miR-1257, hsa-miR-125a-3p, hsa-miR-125b-1-3p, hsa-miR-1279, hsa-miR-1281, hsa-miR-1303, hsa-miR-1304-3p, hsa-miR-130a-3p, hsa-miR-130b-3p, hsa-miR-1321, hsa-miR-1323, hsa-miR-133a-3p, hsa-miR-139-3p, hsa-miR-142-3p, hsa-miR-142-5p, hsa-miR-143-5p, hsa-miR-1468-3p, hsa-miR-146b-3p, hsa-miR-155-3p, hsa-miR-155-5p, hsa-miR-15a-5p, hsa-miR-15b-5p, hsa-miR-16-5p, hsa-miR-17-5p, hsa-miR-181a-5p,
hsa-miR-185-5p, hsa-miR-186-5p, hsa-miR-192-5p, hsa-miR-193b-3p, hsa-miR-193b-5p, hsa-miR-195-5p, hsa-miR-196a-5p, hsa-miR-196b-5p, hsa-miR-1973, hsa-miR-19a-3p, hsa-miR-19b-3p, hsa-miR-200a-3p, hsa-miR-203a-3p, hsa-miR-20a-5p, hsa-miR-20b-5p, hsa-miR-21-5p, hsa-miR-2113, hsa-miR-215-5p, hsa-miR-22-5p, hsa-miR-2355-5p, hsa-miR-25-3p, hsa-miR-26a-5p, hsa-miR-26b-5p, hsa-miR-27b-3p, hsa-miR-296-3p,
hsa-miR-301a-3p, hsa-miR-301b-3p, hsa-miR-302c-5p, hsa-miR-3117-3p, hsa-miR-3124-3p, hsa-miR-3134, hsa-miR-3150a-5p, hsa-miR-3150b-3p, hsa-miR-3150b-5p, hsa-miR-3153, hsa-miR-3173-5p, hsa-miR-3183, hsa-miR-3184-5p, hsa-miR-3187-3p, hsa-miR-32-5p, hsa-miR-320a-3p, hsa-miR-324-5p, hsa-miR-328-3p, hsa-miR-335-5p, hsa-miR-34a-5p, hsa-miR-3609, hsa-miR-3617-5p, hsa-miR-363-3p, hsa-miR-3646, hsa-miR-3658,
hsa-miR-3662, hsa-miR-3666, hsa-miR-367-3p, hsa-miR-3685, hsa-miR-375-3p, hsa-miR-377-3p, hsa-miR-382-5p, hsa-miR-384, hsa-miR-3944-5p, hsa-miR-423-5p, hsa-miR-424-5p, hsa-miR-4255, hsa-miR-4295, hsa-miR-4306, hsa-miR-4311, hsa-miR-4328, hsa-miR-4435, hsa-miR-4458, hsa-miR-4485-5p, hsa-miR-449c-3p, hsa-miR-4500, hsa-miR-4510, hsa-miR-4534, hsa-miR-454-3p, hsa-miR-455-3p,
hsa-miR-4644, hsa-miR-4655-5p, hsa-miR-4659a-3p, hsa-miR-4659b-3p, hsa-miR-4667-3p, hsa-miR-4688, hsa-miR-4695-3p, hsa-miR-4701-5p, hsa-miR-4705, hsa-miR-4712-3p, hsa-miR-4723-3p, hsa-miR-4729, hsa-miR-4738-3p, hsa-miR-4739, hsa-miR-4753-3p, hsa-miR-4755-3p, hsa-miR-4756-5p, hsa-miR-4757-3p, hsa-miR-4764-3p, hsa-miR-4768-5p, hsa-miR-4784, hsa-miR-4789-3p, hsa-miR-4789-5p, hsa-miR-4796-3p, hsa-miR-483-5p,
hsa-miR-484, hsa-miR-495-3p, hsa-miR-495-5p, hsa-miR-497-5p, hsa-miR-504-5p, hsa-miR-505-3p, hsa-miR-5192, hsa-miR-5193, hsa-miR-519a-3p, hsa-miR-519b-3p, hsa-miR-519c-3p, hsa-miR-519d-3p, hsa-miR-526b-3p, hsa-miR-539-5p, hsa-miR-548aa, hsa-miR-548ah-5p, hsa-miR-548aj-5p, hsa-miR-548ap-3p, hsa-miR-548av-3p, hsa-miR-548aw, hsa-miR-548f-5p, hsa-miR-548g-5p, hsa-miR-548o-3p, hsa-miR-548s, hsa-miR-548t-3p,
hsa-miR-548x-5p, hsa-miR-549a-3p, hsa-miR-552-3p, hsa-miR-552-5p, hsa-miR-5580-3p, hsa-miR-5589-3p, hsa-miR-5590-3p, hsa-miR-564, hsa-miR-568, hsa-miR-5683, hsa-miR-5688, hsa-miR-5693, hsa-miR-5696, hsa-miR-577, hsa-miR-579-3p, hsa-miR-588, hsa-miR-590-3p, hsa-miR-593-5p, hsa-miR-6081, hsa-miR-6127, hsa-miR-6129, hsa-miR-6130, hsa-miR-6133, hsa-miR-615-3p, hsa-miR-616-3p,
hsa-miR-618, hsa-miR-621, hsa-miR-629-5p, hsa-miR-641, hsa-miR-6507-5p, hsa-miR-651-5p, hsa-miR-664b-3p, hsa-miR-6733-5p, hsa-miR-6736-3p, hsa-miR-6739-5p, hsa-miR-6743-5p, hsa-miR-6758-3p, hsa-miR-6758-5p, hsa-miR-6760-3p, hsa-miR-6768-5p, hsa-miR-6769b-3p, hsa-miR-6778-3p, hsa-miR-6783-5p, hsa-miR-6787-3p, hsa-miR-6799-3p, hsa-miR-6809-5p, hsa-miR-6817-3p, hsa-miR-6833-3p, hsa-miR-6838-5p, hsa-miR-6856-5p,
hsa-miR-6873-3p, hsa-miR-6873-5p, hsa-miR-6875-3p, hsa-miR-6887-3p, hsa-miR-6888-5p, hsa-miR-7-1-3p, hsa-miR-7-2-3p, hsa-miR-7106-5p, hsa-miR-7110-3p, hsa-miR-7111-3p, hsa-miR-744-5p, hsa-miR-765, hsa-miR-7844-5p, hsa-miR-7848-3p, hsa-miR-7854-3p, hsa-miR-7976, hsa-miR-8064, hsa-miR-8081, hsa-miR-8082, hsa-miR-874-3p, hsa-miR-891a-3p, hsa-miR-92a-3p, hsa-miR-92b-3p, hsa-miR-93-5p, hsa-miR-942-5p,
hsa-miR-95-5p, hsa-miR-96-5p, hsa-miR-98-3p, hsa-miR-98-5p

microRNA set: mitochondrial fission (GO:0000266)
